3-METHOXYCATECHOL
Homo sapiens, Harmonizome dataset DGIdb Drug Targets 2026

Link: https://dgidb.org/results?searchType=drug&searchTerms=3-METHOXYCATECHOL
Set type: drug
Association: protein-drug associations by data aggregation and curation
Measurement: association by data aggregation

Genes (10):
- ALOX15 (arachidonate 15-lipoxygenase)
- APEX1 (apurinic/apyrimidinic endodeoxyribonuclease 1)
- HPGD (15-hydroxyprostaglandin dehydrogenase)
- POLK (DNA polymerase kappa)
- KDM4E (lysine demethylase 4E)
- ALDH1A1 (aldehyde dehydrogenase 1 family member A1)
- HSD17B10 (hydroxysteroid 17-beta dehydrogenase 10)
- MAPT (microtubule associated protein tau)
- TP53 (tumor protein p53)
- VDR (vitamin D receptor)
